Organism: Homo sapiens
Source: Harmonizome dataset GeneRIF Biological Term Annotations
Set type: biological term
Association: gene-biological term associations from literature-supported statements describing functions of genes
Measurement: association by literature curation

Genes (82):
- DEFB1 (defensin beta 1)
- ALOX12 (arachidonate 12-lipoxygenase, 12S type)
- BRCA1 (BRCA1 DNA repair associated)
- ERCC2 (ERCC excision repair 2, TFIIH core complex helicase subunit)
- PITX2 (paired like homeodomain 2)
- APP (amyloid beta precursor protein)
- CFTR (CF transmembrane conductance regulator)
- BLM (BLM RecQ like helicase)
- FAIM2 (Fas apoptotic inhibitory molecule 2)
- ABCB1 (ATP binding cassette subfamily B member 1)
- ENPP1 (ectonucleotide pyrophosphatase/phosphodiesterase 1)
- BHMT (betaine--homocysteine S-methyltransferase)
- TGFB1 (transforming growth factor beta 1)
- C3 (complement C3)
- NHERF1 (NHERF family PDZ scaffold protein 1)
- APOE (apolipoprotein E)
- IL10 (interleukin 10)
- MMP9 (matrix metallopeptidase 9)
- CCND1 (cyclin D1)
- CFB (complement factor B)
- CYP11B2 (cytochrome P450 family 11 subfamily B member 2)
- FTO (FTO alpha-ketoglutarate dependent dioxygenase)
- NOTCH1 (notch receptor 1)
- TLR4 (toll like receptor 4)
- MTR (5-methyltetrahydrofolate-homocysteine methyltransferase)
- FAS (Fas cell surface death receptor)
- POLG (DNA polymerase gamma, catalytic subunit)
- PTPN22 (protein tyrosine phosphatase non-receptor type 22)
- ADIPOQ (adiponectin, C1Q and collagen domain containing)
- SCN5A (sodium voltage-gated channel alpha subunit 5)
- PTGS2 (prostaglandin-endoperoxide synthase 2)
- ADH1B (alcohol dehydrogenase 1B (class I), beta polypeptide)
- ATF3 (activating transcription factor 3)
- SNCA (synuclein alpha)
- XRCC1 (X-ray repair cross complementing 1)
- UGT1A1 (UDP glucuronosyltransferase family 1 member A1)
- MYOC (myocilin)
- MAPT (microtubule associated protein tau)
- XIST (X inactive specific transcript)
- GLO1 (glyoxalase I)
- ARSG (arylsulfatase G)
- IRS1 (insulin receptor substrate 1)
- RETN (resistin)
- NOS3 (nitric oxide synthase 3)
- BRAF (B-Raf proto-oncogene, serine/threonine kinase)
- SOD1 (superoxide dismutase 1)
- GSTM1 (glutathione S-transferase mu 1)
- NOS2 (nitric oxide synthase 2)
- BRCA2 (BRCA2 DNA repair associated)
- DNMT3B (DNA methyltransferase 3 beta)
- MUC5B (mucin 5B, oligomeric mucus/gel-forming)
- CYP2C8 (cytochrome P450 family 2 subfamily C member 8)
- ACE (angiotensin I converting enzyme)
- FLT1 (fms related receptor tyrosine kinase 1)
- TNF (tumor necrosis factor)
- FANCA (FA complementation group A)
- RET (ret proto-oncogene)
- ALDOB (aldolase, fructose-bisphosphate B)
- MYO15A (myosin XVA)
- ASIP (agouti signaling protein)
- SLC23A2 (solute carrier family 23 member 2)
- RPS4Y1 (ribosomal protein S4 Y-linked 1)
- MTHFR (methylenetetrahydrofolate reductase)
- MUC12 (mucin 12, cell surface associated)
- OGG1 (8-oxoguanine DNA glycosylase)
- MC1R (melanocortin 1 receptor)
- DDX3Y (DEAD-box helicase 3 Y-linked)
- HLA-DRB4 (major histocompatibility complex, class II, DR beta 4)
- ME2 (malic enzyme 2)
- TP53 (tumor protein p53)
- MIR30E (microRNA 30e)
- ERCC1 (ERCC excision repair 1, endonuclease non-catalytic subunit)
- MC4R (melanocortin 4 receptor)
- IGF1 (insulin like growth factor 1)
- CYBA (cytochrome b-245 alpha chain)
- AR (androgen receptor)
- GSTT1 (glutathione S-transferase theta 1)
- HLA-B (major histocompatibility complex, class I, B)
- DLG1 (discs large MAGUK scaffold protein 1)
- ESR2 (estrogen receptor 2)
- ELAC2 (elaC ribonuclease Z 2)
- HLA-DPB1 (major histocompatibility complex, class II, DP beta 1)

Set: confidence
